# WP_STING_PATHWAY_IN_KAWASAKI_LIKE_DISEASE_AND_COVID_19

Organism: Homo sapiens
Source: MSigDB 2026.2.Hs, WikiPathways

STING pathway in Kawasaki like disease and COVID 19

Members (21):
REL, STING1, NFKBIA, NLRP3, IL1B, IKBKB, IKBKG, NFKB1, IFNB1, RELA, GSDMD, CHUK, FCGR2A, NFKBIE, ITPR1, IRF3, IKBKE, NLRX1, F3, TBK1, CGAS

Exact source: WP4961
